ubiquitin-dependent glycoprotein ERAD pathway
Homo sapiens, Gene Ontology annotations

An ERAD pathway whereby endoplasmic reticulum (ER)-resident glycoproteins are targeted for degradation. Includes differential processing of the glycoprotein sugar chains, retrotranslocation to the cytosol and degradation by the ubiquitin-proteasome pathway. A glycoprotein is a compound in which a carbohydrate component is covalently bound to a protein component.

Identifier: GO:0097466
Synonyms: ER-associated glycoprotein degradation; glycoprotein ERAD; gpERAD
Parent terms: is a glycoprotein catabolic process; is a ERAD pathway; is a response to glycoprotein
Child terms with annotated genes: mannose trimming involved in glycoprotein ERAD pathway (3)
Aspect: biological process
Evidence codes: IBA biological aspect of ancestor

Genes annotated directly (2):
- EDEM2 (ER degradation enhancing alpha-mannosidase like protein 2): involved in, IBA
- EDEM3 (ER degradation enhancing alpha-mannosidase like protein 3): involved in, IBA

Further genes annotated to more specific terms (2):
- MAN1A1 (mannosidase alpha class 1A member 1)
- EDEM1 (ER degradation enhancing alpha-mannosidase like protein 1)
